Phenotype: pheromone-induced cell cycle arrest: normal
Species: Saccharomyces cerevisiae S288C
Database: Saccharomyces Genome Database phenotype annotations
Description: Arrest of the cell cycle that occurs in response to the presence of mating pheromones from cells of the opposite mating type.

Genes whose perturbation gives this phenotype (1):
- CBK1 (serine/threonine protein kinase CBK1): null, classical genetics, alpha-factor, no change in arrest or transcriptional induction of FUS1 PMID:11259593
